# abnormal iris morphology

Organism: Mus musculus (genes given as human orthologs)
Source: Harmonizome dataset MPO Gene-Phenotype Associations
Set type: phenotype
Association: gene-phenotype associations from phenotyping studies of knockout mice
Measurement: association by various assays depending on phenotype

any structural anomaly of the adjustable membrane, composed of the stroma and pigmented epithelium, located just in front of the crystalline lens within the eye (Mammalian Phenotype Ontology, MP_0001322)

Genes (102):
ADAM17, ALKBH1, ANKRD12, ATF4, B9D1, BCAR3, BMP4, C1orf198, CD28, CDKN2A, CHRM3, CHRNA3, CHRNA9, CITED2, CLK1, COL4A1, CPAP, CYB561, CYP1B1, DCT, DSG1, DTNBP1, EGLN3, EHD1, EMID1,
FGF10, FGF11, FLNA, FOXC1, FOXC2, FOXE3, FOXF2, GAS1, GJA1, GLCE, GLI3, GPNMB, GPR143, GRHL3, GRIP1, GSK3A, HPS1, HPS3, HS2ST1, JAG1, JMJD1C, KDM4C, KDM8, KLHDC2, LGR4,
LMX1B, LRIG1, LYST, MAB21L1, MAF, MITF, MPI, MSX2, MYO10, NCAPH, NDST1, NMNAT1, NR1D2, NRG1, NTRK1, NXN, OTX1, OTX2, PAX6, PDC, PEX3, PHOX2B, PITX2, PITX3, POU4F2,
PPP1R13L, PRDX6, PXDN, RAB38, RPE65, SETMAR, SFRP1, SH3PXD2B, SIRT1, SIRT6, SLC20A2, SLC24A5, SLX4, SMOC1, SNIP1, SPNS2, TCF7, TDRD7, TFAP2A, TGFA, TGFB2, TMC8, TYR, TYRP1, VAV2,
VPS33A, ZEB1

Link: http://www.informatics.jax.org/searches/Phat.cgi?id=MP:0001322
